Organism: Mus musculus
Source: Gene Ontology annotations
Aspect: molecular function
Evidence codes: IBA biological aspect of ancestor; IDA direct assay; IEA electronic annotation; IMP mutant phenotype; ISO sequence orthology; ISS sequence or structural similarity; TAS traceable author statement

Genes annotated directly (18):
- Crp (C-reactive protein, pentraxin-related): enables, IBA; ISO; IEA
- Pcsk9 (proprotein convertase subtilisin/kexin type 9): enables, IDA PMID:22580899
- Lipc (lipase C, hepatic type): enables, ISO
- Thbs1 (thrombospondin 1): enables, ISO
- Stab2 (stabilin 2): enables, IBA; IEA; ISO
- Ldlr (low density lipoprotein receptor): enables, IDA PMID:15741654; IDA PMID:7848292; IEA; ISO
- Msr1 (macrophage scavenger receptor 1): enables, IMP PMID:12376530; IBA
- Trem2 (triggering receptor expressed on myeloid cells 2): enables, IEA; ISO
- Sorl1 (sortilin-related receptor, LDLR class A repeats-containing): enables, IEA; ISO
- Cd36 (CD36 molecule): enables, IMP PMID:10772654; IMP PMID:12376530; IBA; IEA; 1 more
- Scarb1 (scavenger receptor class B, member 1): enables, IBA; IEA; ISO; ISS PMID:9211901
- Samd1 (sterile alpha motif domain containing 1): enables, IDA (occurs in extracellular region; positively regulates lipoprotein lipid oxidation) PMID:34006929
- Colec12 (collectin sub-family member 12): enables, IEA; ISO; ISS PMID:11564734
- Scarf1 (scavenger receptor class F, member 1): enables, IBA; IEA; ISO
- Stab1 (stabilin 1): enables, ISS; ISO
- Pltp (phospholipid transfer protein): enables, ISS; IEA; ISO
- Lsr (lipolysis stimulated lipoprotein receptor): enables, TAS PMID:15265030
- Cdh13 (cadherin 13): enables, IEA; ISO

GO term: low-density lipoprotein particle binding
Binding to a low-density lipoprotein particle, a lipoprotein particle that is rich in cholesterol esters and low in triglycerides, is typically composed of APOB100 and APOE, and has a density of 1.02-1.06 g/ml and a diameter of between 20-25 nm.
Identifier: GO:0030169
Synonyms: LDL binding
Parent terms: is a lipoprotein particle binding
